# Tfh cells, Blood

Organism: Mus musculus
Source: singleCellBase
Tissue: Blood

Markers, PMID 31371561 (4):
- Batf (basic leucine zipper transcription factor, ATF-like)
- Icos (inducible T cell co-stimulator)
- Cd40lg (CD40 ligand)
- Pdcd1 (programmed cell death 1)

Markers, PMID 31371561 (3):
- Gata3 (GATA binding protein 3)
- Il13 (interleukin 13)
- Il4 (interleukin 4)

Subtypes: Tfh1; Tfh13
Papers: Identification of a T follicular helper cell subset that drives anaphylactic IgE
